Organism: Drosophila melanogaster
Source: Gene Ontology annotations
Aspect: biological process
Evidence codes: IBA biological aspect of ancestor

Genes annotated directly (1):
- nudE (nudE): involved in, IBA

Further genes annotated to more specific terms (40):
Kmn2 Su(var)2-10 Nup93-1 gammaTub37C Cenp-C corolla cid Nnf1a polo Nup98-96 chb His3.3A His3.3B Chro Spc25 ssp2 cmet Mis12 Mad1 Nup160 aust Kmn1 Spc105R Top2 aurB
CycB CG3168 borr Pp1-87B Klp67A spas nsl1 CG43711 Nuf2 Nup62 DCTN2-p50 Ndc80 Nnf1b Mps1 Incenp

GO term: chromosome localization
Any process in which a chromosome is transported to, or maintained in, a specific location.
Identifier: GO:0050000
Synonyms: chromosome localisation; establishment and maintenance of chromosome localization; establishment and maintenance of chromosome position
Parent terms: is a organelle localization
Child terms with annotated genes: telomere localization (3); chromosome movement towards spindle pole (9); metaphase chromosome alignment (32); chromosome attachment to the nuclear envelope (3); centromere clustering (6)
